Organism: Homo sapiens
Source: Enrichr library Rare Diseases GeneRIF Gene Lists
Set type: genes associated with a disease
Resource: https://www.ncbi.nlm.nih.gov/gene/about-generif

Genes (38):
- ARFGEF2 (ARF guanine nucleotide exchange factor 2)
- ARX (aristaless related homeobox)
- ATP13A2 (ATPase cation transporting 13A2)
- ATP1A3 (ATPase Na+/K+ transporting subunit alpha 3)
- ATXN3 (ataxin 3)
- CAMTA2 (calmodulin binding transcription activator 2)
- ECHS1 (enoyl-CoA hydratase, short chain 1)
- GAMT (guanidinoacetate N-methyltransferase)
- GCDH (glutaryl-CoA dehydrogenase)
- GCH1 (GTP cyclohydrolase 1)
- GLUD1 (glutamate dehydrogenase 1)
- GNAL (G protein subunit alpha L)
- HSPA8 (heat shock protein family A (Hsp70) member 8)
- KLHL14 (kelch like family member 14)
- KMT2B (lysine methyltransferase 2B)
- PCBD1 (pterin-4 alpha-carbinolamine dehydratase 1)
- PINK1 (PTEN induced kinase 1)
- PLA2G6 (phospholipase A2 group VI)
- PLEKHG2 (pleckstrin homology and RhoGEF domain containing G2)
- PNKD (PNKD metallo-beta-lactamase domain containing)
- PRKN (parkin RBR E3 ubiquitin protein ligase)
- PRNP (prion protein (Kanno blood group))
- PRRT2 (proline rich transmembrane protein 2)
- PTS (6-pyruvoyltetrahydropterin synthase)
- QDPR (quinoid dihydropteridine reductase)
- SCN8A (sodium voltage-gated channel alpha subunit 8)
- SGCZ (sarcoglycan zeta)
- SLC2A1 (solute carrier family 2 member 1)
- SLC30A10 (solute carrier family 30 member 10)
- SPR (sepiapterin reductase)
- TACO1 (translational activator of cytochrome c oxidase I)
- TBP (TATA-box binding protein)
- TGM6 (transglutaminase 6)
- TH (tyrosine hydroxylase)
- THAP1 (THAP domain containing 1)
- TOR1A (torsin family 1 member A)
- TOR1AIP2 (torsin 1A interacting protein 2)
- TUBB4A (tubulin beta 4A class IVa)

Gene set: Dystonia 17
